Organism: Homo sapiens
Source: DisGeNET, all sources
Class: Disease or Syndrome

Score 0.3 or more (1):
ABHD12

Score 0.1 to 0.3 (76):
OPA1 MPZ NEFL SPTLC1 SACS SLC52A2 AHCY ATP1A1 KIF1A COL6A1 DNM2 TYMP GALC B4GALNT1 GJB1 HADHA HADHB IFRD1 IGHMBP2 KIF5A LAMA2 MME MPV17 MRE11 MT-ATP6
MT-ND1 MT-ND2 MT-ND3 MT-ND4 MT-ND5 MT-ND6 MT-TK MT-TL1 MT-TV MT-TW NEFH PDK3 PDYN PEX6 PEX7 PHYH POLG PPP2R2B DNAJC3 RFC1 SPG7 TTR UCHL1 XPA XRCC1
PLA2G6 AIFM1 SPTLC2 DNM1L TFG AFG3L2 CLP1 PNKP RPIA SETX CLCF1 PIK3R5 AMACR BSCL2 RRM2B DHH DARS2 IARS2 NGLY1 TDP1 SCYL1 GBA2 SH3TC2 FDX2 RNASEH1
HNRNPUL2-BSCL2

Score below 0.1, mostly text-mined (16):
GDAP1, AFP, CNTN1, HGF, HINT1, IGFALS, LY6E, MAG, MAL, ATXN2, SOD1, BAG3, SLC12A6, NFASC, APTX, SBF2

Disease: Sensorimotor neuropathy
UMLS: C1112256
